Gene set: TP53 20018659 ChIP-ChIP R1E Mouse
Species: Mus musculus
Database: Enrichr library ChEA 2022
Study: PMID:20018659
Set type: target genes near binding peaks of a transcription factor in ChIP experiments
Resource: https://maayanlab.cloud/chea3/

Genes (909):
Lrtm1 Dnajc9 Mgat5b Capzb Gnal Hoxd12 Kif15 Foxd3 Pigf Acvr1b Smad3 Col13a1 Ckap2 Cbx4 Abcb8 Sstr1 Rasgrf1 Runx1 Csmd1 Alx3 Ntrk2 Ccbe1 Mab21l1 Ercc5 Pmaip1
Tdrd6 Cad Irx5 Nucks1 Stc2 Spon1 Foxa1 Irak1bp1 Ptger4 Atg9b Slc33a1 Pou4f1 Traf4 Cdc34 Sim2 Ropn1 Adra2a Hs3st3b1 Man2b1 Ddit4l Egr2 Pcnt Rora Cd14 Lox
Gria3 Commd3 Tnfrsf19 Fas Cbx8 Sirpa Jph1 Nkx2-3 Zfpm2 Rab3il1 Fzd8 Nudt18 Gnb1l Exoc4 Arl8a Cebpa Vim Pou4f2 Eya4 Yeats2 Nrn1 Mafb Dvl3 Gata3 Fst
Rhbdl1 Prdm6 Ovol2 Sema6a Prdm16 Mmrn2 Sp9 Slc38a2 Dyrk3 Rhof Chrm3 Map3k12 Plxna1 Nkx6-1 Cxxc4 Crhr1 Alcam Galr1 Parvb Ier5l Sox17 Rps19 Adck5 Itgb4 Smpd4
Inpp5b Pdzrn3 Wnt1 Frem2 Zbtb16 Wdr18 Dcxr Slc35e4 Siglec1 Mllt3 Cpeb2 Cyp26a1 Adrb1 Neurod1 Irx1 Rbck1 Rab21 Rps27l Nanos1 Pml Dhx15 Itpkb Tbx2 Dntt Fezf2
Olig1 Clic1 Adcy8 Cryba2 Sulf2 Pdcl Angptl2 Slc22a6 Eng Rpl31 Hspb8 Osr1 Podxl Ephx1 Rabgef1 Capns1 Dagla Tlx2 Hoxa2 Wt1 Armc9 Grina Rpl9 En1 Ptma
Pkp1 Fos Tpm1 Cdc50b Fgf10 Lasp1 Wnt9b Ankk1 Nfia Gna15 Eda2r Dpf3 C1ql1 Adrb3 St14 Lmx1a Wnt5a Pcdhgb7 Dpp10 Slc19a2 Fbxw9 Gata5 Dok1 Sgcb Tll1
Ubl3 Sgpp1 Ntn1 Nodal Foxc2 Scube3 Ecel1 Adrb2 Bcl11a Axl Grem1 Foxc1 Rrm2 Klhdc7a Rap2b Gfra1 Hoxc9 Otx1 Slc22a14 Rnf4 Slc35d3 Trim11 Slc30a3 Foxa2 Arx
Lif Ei24 Fgf16 Ebf2 Flrt2 Tgm1 Onecut2 Duox2 Hoxb13 Sim1 Sphk1 Rnf123 Svop Hyal1 Ptk7 Ascl1 Whrn Tbc1d1 Hoxd9 Arhgap28 Hes7 Isl1 Srebf1 Rbm38 Barx2
Bmi1 Dhh Sh2b1 Sall3 En2 Hoxc13 Cpt1c Astl Plxdc2 Islr2 Slc27a3 Znrf4 Hcfc1r1 Pitx2 Hoxb6 Zic4 Nfatc1 Ggta1 Lef1 Fgf8 Fmo3 Nkx2-5 Zhx2 Mesp2 Hoxc5
Ylpm1 Anxa8 Serpine2 Btg2 Pcdh8 Pitx1 Det1 Tgfbr3 Kcna1 Igf2 Esrra Dusp15 Cd80 Fbxo34 Wnt16 C1ql2 Pdgfra Jph2 Gna13 Sp8 Disc1 Cdx2 Lhx5 Fbn1 Hpcal1
Dgka Pltp Mepe B3gnt7 Ulk1 Foxe1 Fbn2 Ankrd9 Smad6 Ccni Zic2 Zic1 Gfer Dmrt2 Psd2 Pbx3 Insm1 Ntng2 Fzd1 Mbd6 Reln Evpl Slc25a21 Hsd17b1 Ddit4
Lrrtm1 Hspa2 Dmrt3 Gfi1 Foxf2 Polr3d Bax Avpi1 Lgals3bp Gria4 Tnfrsf10b Otp Phox2b Adra2b Gstz1 Cdkn2a Etv4 Adm Sox11 Nsmaf Hoxa1 Adam8 Six2 Ovol1 Pcdh17
Gfra4 Dmbx1 Ptpru Sox7 Bcor Lhx9 Asph Nptx1 Ppp3cb Abhd4 Tbx18 Kremen1 Krt33a Slc31a2 Tubb6 Pax9 Paqr9 Ass1 Shc3 Bcan Adra1a Rprml Tbr1 Dlx5 Rgl3
Pdx1 Evx1 St3gal1 Pou4f3 Scrn2 Irx3 Enpp1 Wnt3 Hoxa13 Opcml Dlx1 Peli2 Fbxl3 Ikzf3 Htra1 Cnga3 Sorbs1 Mab21l2 Gc Hoxb9 Map3k9 Pfdn6 Npsr1 Col4a1 Brd2
Atf3 Pou3f2 Zmat3 Irs4 Cdh22 Neurod2 Hoxb5 Dlx4 Dlx2 Vamp2 Hey2 Npepps Hoxa6 Olig2 Csnk1g1 Pou3f1 Ppil3 Unc5b Tbx20 Edaradd Crlf1 Cd38 Rnf38 Neurog3 Kcnq5
Lamp3 Bmp2 Bmper Slit2 Hoxd10 Cdkn2c Chst2 Cort Mdga2 Prox1 Ddx59 Sac3d1 Ogn Tbx4 Hoxa4 Carhsp1 Prph2 Nkx6-2 Pde10a Dusp2 Rybp Casq2 Cxcr4 Wnt11 Trhde
Ppp5c Cdkn1c Barx1 Kcnc2 Ar Enc1 Fzd10 Ak1 Sap30bp Thrb Marcksl1 Fzd2 Hsf4 Tbx5 Pmm1 Tbx1 Ctsd Zmiz1 Adra1d Pcdhga9 Foxl2 Rhod Hmx1 Hs6st2 Foxl1
Flt1 Prrx1 Foxd2 Wnt9a Adamts19 Tek Wnt3a Aldh4a1 Spryd4 Gbx2 Olfm1 Hand1 Pknox2 Emx1 Rev1 Tlx1 Stox2 Unk Ptger3 Evx2 Nell1 Dgkz Gata4 Gata2 Nhlh2
Tmem14a Foxb1 Pthlh Lzic Efna5 Col18a1 Gtf3c1 Gdnf Dll4 Pcgf3 Plekhh3 Ppm1l Ddr1 Nog P2ry2 Rhbdf2 Sox18 Hoxa5 Ptp4a1 Pcdhga10 Six4 Otx2 Gse1 Fosl1 Foxd4
Zfp41 Sfrp5 Sesn2 Art3 Trib2 Gjb2 Hand2 Usp27x Pdrg1 Nfam1 Cox6b2 Dlx3 Shox2 Cldn4 Abhd12 Fgf5 Zbtb7b Vax2 Wnt10b Cdh11 Krt35 Hpse Hoxd1 Tef Nr2e1
Fev Neu3 Mettl6 Ppard Pde7a Aebp2 Espn Wnt8a Pax1 Col2a1 Plk2 Fli1 Helt Il15ra Hs3st3a1 Sorcs3 Krt18 Acad11 Papln Kcnk13 Gabra5 Six6 Pax7 Lrfn5 Lin54
Krtap3-2 Pcdh10 Caln1 Meis1 Rph3al Nefm Grin2a Ptf1a Alad Phlda3 Pdgfa Itgax Egr3 Lats2 Pdzd7 Cdh8 Tap1 Dio3 Foxd1 Fgfr3 Wdr35 Alx4 Pcdh7 Dhx35 Lrig3
Hmga2 Gpc1 Rchy1 Igsf21 Fech Scarf2 Rax Vax1 Cyp1b1 Foxn1 Thyn1 Zbtb7c Acot1 Ihh Prdm8 Mthfd1 Unc5d Hoxd4 Mafa Chrne Htr1a P2ry6 Hoxa9 Prkd2 Eomes
Sox21 Gja1 Slc12a8 Rsrc1 Nr2f2 Apaf1 Mmp2 Agpat5 Barhl2 Sec14l3 Siva1 Ccr4 Rara Npr3 Dmrt1 Sobp Nrarp Kcnj4 Sord Ephb1 Glp1r Hoxb1 Dusp4 Zfp36l1 Ppp2r2c
Cbln2 Bcl11b Satb1 Susd4 Hoxc6 Vwc2 Dpyd Tsku Epha7 Aprt Cideb Gtf3a Npas3 Prmt1 Grhl2 Tmem59l Lbx1 Cpz Fgf9 Wnt8b Pars2 Gpc6 Gab1 Pax2 Acad8
Uncx Gtse1 Htr2c Bin1 Smarca2 Tnfrsf18 Hoxc11 Astn2 Isl2 Mid1ip1 Depdc7 Slitrk5 Nbl1 Pappa Slc45a1 Ntn4 Pax5 Tshz1 Nefl Mreg Bahd1 Cacnb3 Cyp24a1 Bsx Lmo2
Lhx2 Efs Nr4a2 Nfic Pdlim1 Sdc4 Pitpnc1 Tcf21 Mapkapk3 Six1 Bet1l Emd Atxn1 Tal1 Crim1 Hoxd11 Krt15 Parp8 Clpp Meox2 Gpr88 Cacna1h Nudcd2 Chd9 Pfdn4
Tmc8 Ubtd1 Ppp1r3c Twist1 Slc24a4 Il15 Hoxb4 Lage3 Tbx15 Igfbp5 Emx2 Pax6 Foxe3 Efhd1 Ntng1 Cav1 Ntrk3 Gdf7 E2f7 Psrc1 Laptm4a Lhx6 Foxb2 Nol4 Rnf41
Btg3 Slc12a7 Plod2 Grb10 Ttll6 Aaas Hivep2 Prkg1 Pax8 Hoxa10 Gcnt2 Plxnd1 Tmem43 Tmem63b Dmrta2 Cxcl1 Def6 Ncaph Krt5 Nell2 Sema5b Rgs7bp Plcd4 Sp1 Leo1
Eps8 Chchd5 Cdk5r2 Repin1 Gata6 Pcdhgb6 Rfx4 Nr2f1 Shkbp1 Satb2 Kcng3 Trim32 Vgf Ccdc60 Agpat4 Onecut1 Hoxc8 Nkx2-2 Rgl1 Frzb Adamts5 Nkx1-2 Gadd45g Hoxb3 Sox9
Lhx8 Dbx1 Wnt7b Herpud2 Npy Hoxc12 Lmx1b Sez6l Nfil3 Osr2 Mdm2 Bmp6 Kcnk9 Cdkn1a Traf3ip2 Rbpjl Kctd8 Dnajb5 Polk Dlk1 Fzd6 Birc5 Tmem132e Gabpb1 Foxg1
Neurog1 Olig3 Bbc3 Lhx1 Gad2 Pa2g4 Tmed3 Spsb4 Sidt1 Pfdn5 Sbk1 Rspo3 Nme4 Gdf15 RBMY1A1 Irx2 Sh3bp1 Grid1 Tgfb2 Foxq1 Gsc Casc3 Retsat Gfra2 Klhl26
Igf2bp3 Mkx Epor Eed Cbln1 Ina Msx2 Ptprs Zeb2 Kcna2 Wscd1 Hmx3 Sbsn Matn1 Kremen2 Rtn4rl1 Pwp2 Bcl2 Ghsr Gnas Hoxc10 Ccnd2 Vgll2 Trerf1 Kcnip2
Mapk8 Jmjd6 Klf9 Slc2a4 Esx1 Pou3f3 Scn3b Oxt Six3 Col12a1 Pax3 Ccdc122 Onecut3 Neurog2 Ociad1 Mical3 Scn4b Sgpp2 Tlx3 Diablo Alox5 Spon2 Mgmt Col4a2 Msx1
Nsg1 Irf2 Canx Hoxa11 Nubp1 Cachd1 Ccng1 Ebf1 Mylk Rgs6 Ebf3 Mapre3 Ccnf Lonrf3 Gdf6 Cnnm4 Gpx3 Hrk Tbxa2r Rad23b Bcl2l10 Sync Fbxw7 Tff3 Rpl19 Hoxd13
Pcdh1 Nfatc2 Shh Hs3st6 Ftcd Fgf4 Rin1 Dach1
